Organism: Arabidopsis thaliana
Source: Gene Ontology annotations
Aspect: cellular component
Evidence codes: IBA biological aspect of ancestor

Genes annotated directly (1):
- AT5G58030 (Transport protein particle (TRAPP) component): part of, IBA

GO term: TRAPPI protein complex
A complex that tethers COPII vesicles at ER-Golgi intermediate compartment. Its role in this part of the vesicular transport may start at the ER exit sites. Binds to a component of the COPII coat. In yeast it includes the following subunits: Bet3 (as homodimer), Bet5, Trs20, Trs23, Trs31, Trs33 which are regarded as the core subunits of all TRAPP complexes in yeast.
Identifier: GO:1990070
Synonyms: TRAPP core complex
Parent terms: is a TRAPP complex; part of endoplasmic reticulum-Golgi intermediate compartment
